# pho (pleiohomeotic)

Organism: Drosophila melanogaster
Source: TransmiR v3, literature

Repressed microRNAs (1):
- dme-mir-263a: S2 cells, EMSA, ChIP; PMID 35797383
